Organism: Mus musculus
Source: Gene Ontology annotations
Aspect: biological process
Evidence codes: IEA electronic annotation; ISO sequence orthology; ISS sequence or structural similarity

Genes annotated directly (3):
- Bmp7 (bone morphogenetic protein 7): involved in, IEA; ISO
- Has3 (hyaluronan synthase 3): involved in, IEA; ISO
- Hyal1 (hyaluronoglucosaminidase 1): involved in, ISS; IEA; ISO

GO term: positive regulation of hyaluranon cable assembly
Any process that activates or increases the frequency, rate or extent of hyaluranon cable assembly.
Identifier: GO:1900106
Synonyms: activation of HA cable assembly; positive regulation of HA cable assembly; up regulation of HA cable assembly; up regulation of hyaluranon cable assembly; up-regulation of HA cable assembly; up-regulation of hyaluranon cable assembly
Parent terms: is a positive regulation of cellular component biogenesis; is a positive regulation of cellular component organization; is a regulation of hyaluranon cable assembly
Regulates: positively regulates hyaluranon cable assembly
